GO term: peptidyl-lysine 4-dioxygenase activity
Species: Drosophila melanogaster
Database: Gene Ontology annotations
Description: Catalysis of the reaction: protein L-lysine + 2-oxoglutarate + O2 = protein 4-hydroxy-L-lysine + succinate + CO2.
Identifier: GO:0106156
Parent terms: is a 2-oxoglutarate-dependent dioxygenase activity; is a catalytic activity, acting on a protein
Aspect: molecular function
Evidence codes: IEA electronic annotation; ISS sequence or structural similarity

Genes annotated directly (1):
- JMJD4 (Jumonji domain containing 4): enables, ISS; IEA
